Organism: Mus musculus
Source: Gene Ontology annotations
Aspect: molecular function
Evidence codes: IDA direct assay; IEA electronic annotation; IPI physical interaction; ISO sequence orthology

Genes annotated directly (5):
- Ercc4 (excision repair cross-complementing rodent repair deficiency, complementation group 4): enables, IDA PMID:22323595
- Ruvbl2 (RuvB-like AAA ATPase 2): enables, IPI with UniProtKB:Q16594 PMID:17636026; IEA
- Ahr (aryl-hydrocarbon receptor): enables, ISO
- Ruvbl1 (RuvB-like AAA ATPase 1): enables, IPI with UniProtKB:Q16594 PMID:17636026; IEA
- Ercc1 (excision repair cross-complementing rodent repair deficiency, complementation group 1): enables, IDA PMID:22323595

Genes annotated directly: enables, IEA; ISO (5):
Nop58, Znhit6, Trp53, Edf1, Fbl

GO term: TFIID-class transcription factor complex binding
Binding to a general RNA polymerase II transcription factor belonging to the TFIID complex, one of the factors involved in formation of the preinitiation complex (PIC) by RNA polymerase II.
Identifier: GO:0001094
Synonyms: TFIID-class transcription factor binding
Parent terms: is a RNA polymerase II general transcription initiation factor binding
